Gene list: chsy1
Organism: Homo sapiens
Source: Harmonizome dataset GeneRIF Biological Term Annotations
Set type: biological term
Association: gene-biological term associations from literature-supported statements describing functions of genes
Measurement: association by literature curation
chondroitin sulfate synthase 1. This gene encodes a member of the chondroitin N-acetylgalactosaminyltransferase family. These enzymes possess dual glucuronyltransferase and galactosaminyltransferase activity and play critical roles in the biosynthesis of chondroitin sulfate, a glycosaminoglycan involved in many biological processes including cell proliferation and morphogenesis. Decreased expression of this gene may play a role in colorectal cancer, and mutations in this gene are a cause of temtamy preaxial brachydactyly syndrome. [provided by RefSeq, Dec 2011] (NCBI Entrez Gene Database, 22856)

Genes (2):
- CHPF2 (chondroitin polymerizing factor 2)
- CHSY1 (chondroitin sulfate synthase 1)
